Organism: Candida dubliniensis CD36
Source: Gene Ontology annotations
Aspect: biological process
Evidence codes: IEA electronic annotation

Genes annotated directly (1):
- GSH2 (glutathione synthase): acts upstream of or within, IEA

GO term: phytochelatin biosynthetic process
The chemical reactions and pathways resulting in the formation of phytochelatins, any of a group of peptides that bind metals (Cd, Zn, Cu, Pb, Hg) in thiolate coordination complexes. The structure is of the type (gamma-glutamyl-cysteinyl)n-glycine, where n is 2 to 11.
Identifier: GO:0046938
Synonyms: phytochelatin anabolism; phytochelatin biosynthesis; phytochelatin formation; phytochelatin synthesis
Parent terms: is a biosynthetic process; is a phytochelatin metabolic process
